Gene list: HS742T
Species: Homo sapiens
Database: Harmonizome dataset CCLE Cell Line Gene Mutation Profiles
Description: disease: scirrhous adenocarcinoma (Cell Line Ontology, CLO_0004093)
Set type: cell line
Association: gene-cell line associations by mutation of gene in cell line
Measurement: gene mutation by hybrid capture sequencing

Genes (71):
AAK1, ABL2, ACACA, ACACB, ADAM28, ADGRG4, AKAP12, BCR, CATSPERB, CDK11B, CEP43, CLTCL1, CYP1B1, DACH1, DDR2, DICER1, EDN1, EP300, ETV1, FBN2, FER, FGFR3, FLI1, FLNA, FN1,
GRIA3, GUCY2C, HIF1A, HIPK4, HNF1A, ILK, KLK7, MAF, MAML3, MAP3K1, MAP3K14, MAPKAPK3, MCM3AP-AS1, MECOM, NCAM1, NEDD8, NEK3, NOVA1, NPAT, NPR2, NR1H2, OBSCN, PAX3, PGR, PIK3C2G,
PKHD1, PKN2, PRKDC, RBL2, RECQL4, RGL4, RPS6KA5, RPS6KB1, SMURF2, STK25, STK31, TCF21, TEC, TESK2, TMEM123, TP63, TRIM33, TSC2, TTN, VEGFC, WNK3
